# Plays computer games 2237

Organism: Homo sapiens
Source: Enrichr library UK Biobank GWAS v1
Set type: genes mapped to variants associated with a trait
Resource: https://www.ukbiobank.ac.uk/tag/gwas/

Genes (35):
- AGO2 (argonaute RISC catalytic component 2)
- B3GAT1 (beta-1,3-glucuronyltransferase 1)
- BCKDK (branched chain keto acid dehydrogenase kinase)
- BICD2 (BICD cargo adaptor 2)
- BRMS1 (BRMS1 transcriptional repressor and anoikis regulator)
- CBLL2 (Cbl proto-oncogene like 2)
- CRHR1 (corticotropin releasing hormone receptor 1)
- DNAH5 (dynein axonemal heavy chain 5)
- DRD2 (dopamine receptor D2)
- FNIP1 (folliculin interacting protein 1)
- FOXP1 (forkhead box P1)
- GPR101 (G protein-coupled receptor 101)
- GRIN2A (glutamate ionotropic receptor NMDA type subunit 2A)
- GTF2IRD1 (GTF2I repeat domain containing 1)
- IARS1 (isoleucyl-tRNA synthetase 1)
- KANSL1 (KAT8 regulatory NSL complex subunit 1)
- KBTBD2 (kelch repeat and BTB domain containing 2)
- KCNJ3 (potassium inwardly rectifying channel subfamily J member 3)
- LRFN4 (leucine rich repeat and fibronectin type III domain containing 4)
- LSAMP (limbic system associated membrane protein)
- MEF2C (myocyte enhancer factor 2C)
- NEDD1 (NEDD1 gamma-tubulin ring complex targeting factor)
- NUF2 (NUF2 component of NDC80 kinetochore complex)
- PIP5K1B (phosphatidylinositol-4-phosphate 5-kinase type 1 beta)
- PTCHD1 (patched domain containing 1)
- PTCHD4 (patched domain containing 4)
- PTPRK (protein tyrosine phosphatase receptor type K)
- SATB2 (SATB homeobox 2)
- SCN2A (sodium voltage-gated channel alpha subunit 2)
- SCRN3 (secernin 3)
- THSD7B (thrombospondin type 1 domain containing 7B)
- TOPAZ1 (testis and ovary specific TOPAZ 1)
- TSNARE1 (t-SNARE domain containing 1)
- ZDHHC18 (zDHHC palmitoyltransferase 18)
- ZFP64 (ZFP64 zinc finger protein)
